cellular senescence
Homo sapiens, Gene Ontology annotations

A cell aging process stimulated in response to cellular stress, whereby normal cells lose the ability to divide through irreversible cell cycle arrest.

Identifier: GO:0090398
Parent terms: is a cellular process; part of cellular response to stress
Child terms with annotated genes: stress-induced premature senescence (8); oncogene-induced cell senescence (4)
Aspect: biological process
Evidence codes: IBA biological aspect of ancestor; IDA direct assay; IEA electronic annotation; IGI genetic interaction; IMP mutant phenotype; ISS sequence or structural similarity; NAS non-traceable author statement; TAS traceable author statement

Genes annotated directly (27):
- HRAS (HRas proto-oncogene, GTPase): involved in, IDA PMID:9054499; IBA
- ECRG4 (ECRG4 augurin precursor): involved in, IBA
- TP53 (tumor protein p53): involved in, IMP PMID:12080348
- PRKCD (protein kinase C delta): involved in, IMP PMID:15282327
- TERF2 (telomeric repeat binding factor 2): involved in, NAS PMID:17395247
- TBX2 (T-box transcription factor 2): involved in, IDA PMID:11748239; IDA PMID:22002537
- CDKN2B (cyclin dependent kinase inhibitor 2B): acts upstream of, IMP PMID:17553787 | involved in, IEA
- TOP2B (DNA topoisomerase II beta): involved in, IEA
- MAGEA2 (MAGE family member A2): involved in, IDA PMID:22117195
- NPM1 (nucleophosmin 1): involved in, IMP PMID:12080348
- OPA1 (OPA1 mitochondrial dynamin like GTPase): involved in, IDA PMID:17545159
- ID2 (inhibitor of DNA binding 2): involved in, ISS; IEA
- TBX3 (T-box transcription factor 3): involved in, IDA PMID:11748239; IDA PMID:22002537
- ULK3 (unc-51 like kinase 3): involved in, TAS PMID:19279323
- NSMCE2 (NSE2 SUMO ligase component of SMC5/6 complex): involved in, IMP PMID:17589526
- WRN (WRN RecQ like helicase): involved in, IMP PMID:18212065
- SRF (serum response factor): involved in, IMP PMID:15282327
- CDKN2A (cyclin dependent kinase inhibitor 2A): involved in, IMP PMID:16243918; IMP PMID:14966292; IEA
- MAP2K1 (mitogen-activated protein kinase kinase 1): involved in, IMP PMID:9765203
- LMNA (lamin A/C): acts upstream of or within positive effect, IDA PMID:20458013
- CALR (calreticulin): involved in, IGI with CDKN1A PMID:14726956; IEA
- STING1 (stimulator of interferon response cGAMP interactor 1): involved in, NAS PMID:40861013
- SMC5 (structural maintenance of chromosomes 5): involved in, IMP PMID:17589526
- SMC6 (structural maintenance of chromosomes 6): involved in, IMP PMID:17589526
- PML (PML nuclear body scaffold): involved in, IDA PMID:22002537; IDA PMID:22117195; IDA PMID:23431171; IEA
- KAT6A (lysine acetyltransferase 6A): involved in, IMP PMID:23431171
- CDKN1A (cyclin dependent kinase inhibitor 1A): acts upstream of, IMP PMID:17553787 | involved in, IMP PMID:15149599; TAS; IEA

Genes annotated directly: involved in, TAS; IEA (8):
MAP2K3, MAP2K6, MAP2K7, MAPK10, MAPK11, MAPK14, MAPK8, MAPK9

Genes annotated directly: involved in, TAS (7):
- ATM (ATM serine/threonine kinase)
- CDK2 (cyclin dependent kinase 2)
- CDKN1B (cyclin dependent kinase inhibitor 1B)
- KAT5 (lysine acetyltransferase 5)
- MAP2K4 (mitogen-activated protein kinase kinase 4)
- MAP3K5 (mitogen-activated protein kinase kinase kinase 5)
- MAPKAPK5 (MAPK activated protein kinase 5)

Complexes and other annotated entities (1):
- STING complex: involved in, NAS PMID:40861013

Further genes annotated to more specific terms (7):
SPI1, HMGA2, BMAL1, WNT16, SIRT1, PLA2R1, HMGA1
